Organism: Rattus norvegicus
Source: Alliance of Genome Resources disease annotations
Evidence codes: IDA direct assay; IEA electronic annotation; IEP expression pattern

Associated genes (86):
- Lta (lymphotoxin alpha): marker via orthology, IEA based on LTA (Hsa)
- Rtel1 (regulator of telomere elongation helicase 1): implicated via orthology, IEA based on RTEL1 (Hsa)
- Naf1 (nuclear assembly factor 1 ribonucleoprotein): implicated via orthology, IEA based on NAF1 (Hsa)
- Bcl2 (BCL2, apoptosis regulator): marker via orthology, IEA based on BCL2 (Hsa)
- Vegfa (vascular endothelial growth factor A): marker via orthology, IEA based on VEGFA (Hsa)
- Mapk1 (mitogen activated protein kinase 1): implicated via orthology, IEA based on MAPK1 (Hsa)
- Ikbkb (inhibitor of nuclear factor kappa B kinase subunit beta): implicated via orthology, IEA based on IKBKB (Hsa)
- Junb (JunB proto-oncogene, AP-1 transcription factor subunit): implicated via orthology, IEA based on JUNB (Hsa)
- Faslg (Fas ligand): implicated via orthology, IEA based on FASLG (Hsa)
- Sod2 (superoxide dismutase 2): marker via orthology, IEA based on SOD2 (Hsa)
- Cdc20 (cell division cycle 20): implicated via orthology, IEA based on CDC20 (Sce)
- Pramex1 (PRAME like, X-linked 1): marker via orthology, IEA based on PRAME (Hsa)
- Flt1 (Fms related receptor tyrosine kinase 1): marker via orthology, IEA based on FLT1 (Hsa)
- Nfkb1 (nuclear factor kappa B subunit 1): implicated via orthology, IEA based on NFKB1 (Hsa)
- Lrp1b (LDL receptor related protein 1B): implicated via orthology, IEA based on LRP1B (Hsa)
- Vdr (vitamin D receptor): implicated via orthology, IEA based on VDR (Hsa)
- Tert (telomerase reverse transcriptase): marker via orthology, IEA based on TERT (Hsa)
- Il1rn (interleukin 1 receptor antagonist): implicated via orthology, IEA based on IL1RN (Hsa)
- Nras (NRAS proto-oncogene, GTPase): implicated via orthology, IEA based on NRAS (Hsa)
- Mc1r (melanocortin 1 receptor): implicated via orthology, IEA based on MC1R (Hsa)
- Myo5c (myosin VC): implicated via orthology, IEA based on MYO4 (Sce)
- Pramef12 (PRAME family member 12): marker via orthology, IEA based on PRAME (Hsa)
- Rap1gap (Rap1 GTPase-activating protein): marker via orthology, IEA based on RAP1GAP (Hsa)
- Cdkn1a (cyclin-dependent kinase inhibitor 1A): marker via orthology, IEA based on CDKN1A (Hsa)
- Ggt1 (gamma-glutamyltransferase 1): marker via orthology, IEA based on GGT1 (Hsa)
- Nfkbia (NFKB inhibitor alpha): implicated via orthology, IEA based on NFKBIA (Hsa)
- Cdkn2b (cyclin-dependent kinase inhibitor 2B): implicated via orthology, IEA based on CDKN2A (Hsa)
- Bcl2l1 (Bcl2-like 1): marker via orthology, IEA based on BCL2L1 (Hsa)
- Ing3 (inhibitor of growth family, member 3): implicated via orthology, IEA based on YNG2 (Sce)
- Brd4 (bromodomain containing 4): marker via orthology, IEA based on BRD4 (Hsa)
- Tyr (tyrosinase): marker via orthology, IEA based on TYR (Hsa) | implicated via orthology, IEA based on TYR (Hsa)
- Ercc5 (ERCC excision repair 5, endonuclease): implicated via orthology, IEA based on ERCC5 (Hsa)
- Fas (Fas cell surface death receptor): implicated via orthology, IEA based on FAS (Hsa)
- Gper1 (G protein-coupled estrogen receptor 1): marker via orthology, IEA based on GPER1 (Hsa)
- Il2 (interleukin 2): implicated via orthology, IEA based on IL2 (Hsa)
- Kit (KIT proto-oncogene receptor tyrosine kinase): marker via orthology, IEA based on KIT (Hsa)
- Kdr (kinase insert domain receptor): marker via orthology, IEA based on KDR (Hsa)
- Cdkn2a (cyclin-dependent kinase inhibitor 2A): implicated via orthology, IEA based on CDKN2A (Hsa)
- Ctla4 (cytotoxic T-lymphocyte-associated protein 4): implicated via orthology, IEA based on CTLA4 (Hsa)
- Terc (telomerase RNA component): marker via orthology, IEA based on TERC (Hsa)
- Atrx (ATRX, chromatin remodeler): marker via orthology, IEA based on ATRX (Hsa)
- Setdb1 (SET domain bifurcated histone lysine methyltransferase 1): marker via orthology, IEA based on SETDB1 (Hsa)
- Chi3l1 (chitinase 3 like 1): marker via orthology, IEA based on CHI3L1 (Hsa)
- Myo5b (myosin Vb): implicated via orthology, IEA based on MYO4 (Sce)
- Eln (elastin): marker via orthology, IEA based on ELN (Hsa)
- Acss1 (acyl-CoA synthetase short-chain family member 1): implicated via orthology, IEA based on ACSS1 (Hsa)
- Kdm7a (lysine demethylase 7A): implicated via orthology, IEA based on KDM7A (Hsa)
- Bmp4 (bone morphogenetic protein 4): implicated via orthology, IEA based on BMP4 (Hsa)
- Nuf2 (NUF2 component of NDC80 kinetochore complex): marker via orthology, IEA based on NUF2 (Hsa)
- Trappc1 (trafficking protein particle complex subunit 1): implicated via orthology, IEA based on BET5 (Sce)
- Rnaset2-ps1 (ribonuclease T2, pseudogene 1): implicated via orthology, IEA based on RNASET2 (Hsa)
- Galc (galactosylceramidase): implicated via orthology, IEA based on galcb (Dre)
- Stn1 (STN1 subunit of CST complex): implicated via orthology, IEA based on STN1 (Hsa)
- Esr1 (estrogen receptor 1): marker via orthology, IEA based on ESR1 (Hsa)
- Ppargc1a (PPARG coactivator 1 alpha): marker via orthology, IEA based on PPARGC1A (Hsa)
- Brd2 (bromodomain containing 2): marker via orthology, IEA based on BRD2 (Hsa)
- Myo5a (myosin VA): implicated via orthology, IEA based on MYO4 (Sce)
- Brca2 (BRCA2, DNA repair associated): implicated via orthology, IEA based on BRCA2 (Hsa)
- Ier2 (immediate early response 2): marker via orthology, IEA based on IER2 (Hsa)
- Icam1 (intercellular adhesion molecule 1): marker via orthology, IEA based on ICAM1 (Hsa)
- Sox2 (SRY-box transcription factor 2): marker via orthology, IEA based on SOX2 (Hsa)
- Rnaset2 (ribonuclease T2): implicated via orthology, IEA based on RNASET2 (Hsa)
- Cav1 (caveolin 1): marker via orthology, IEA based on CAV1 (Hsa)
- Acss2 (acyl-CoA synthetase short-chain family member 2): implicated via orthology, IEA based on ACSS2 (Hsa)
- Kdm2a (lysine demethylase 2A): implicated via orthology, IEA based on kdm2aa (Dre)
- Ercc2 (ERCC excision repair 2, TFIIH core complex helicase subunit): implicated via orthology, IEA based on ERCC2 (Hsa)
- Cd40 (CD40 molecule): implicated via orthology, IEA based on CD40 (Hsa)
- Mgmt (O-6-methylguanine-DNA methyltransferase): marker, IEP PMID:20182810
- Ager (advanced glycosylation end product-specific receptor): implicated via orthology, IEA based on AGER (Hsa)
- Antxr1 (ANTXR cell adhesion molecule 1): implicated via orthology, IEA based on ANTXR1 (Hsa)
- Rhob (ras homolog family member B): implicated, IDA PMID:12606940
- Il1b (interleukin 1 beta): implicated via orthology, IEA based on IL1B (Hsa)
- RT1-Ba (RT1 class II, locus Ba): implicated via orthology, IEA based on HLA-DQA1 (Hsa)
- Ctns (cystinosin, lysosomal cystine transporter): implicated via orthology, IEA based on ERS1 (Sce)
- Ret (ret proto-oncogene): implicated via orthology, IEA based on RET (Hsa)
- Ass1 (argininosuccinate synthase 1): implicated via orthology, IEA based on ASS1 (Hsa)
- Ehmt2 (euchromatic histone lysine methyltransferase 2): marker via orthology, IEA based on EHMT2 (Hsa)
- Braf (B-Raf proto-oncogene, serine/threonine kinase): implicated via orthology, IEA based on BRAF (Hsa); IEA based on BRAF (Hsa), Braf (Mmu)
- Arpc2 (actin related protein 2/3 complex, subunit 2): marker via orthology, IEA based on ARPC2 (Hsa)
- Esr2 (estrogen receptor 2): marker via orthology, IEA based on ESR2 (Hsa)
- Gstp1 (glutathione S-transferase pi 1): implicated via orthology, IEA based on GSTP1 (Hsa)
- Tlr4 (toll-like receptor 4): implicated via orthology, IEA based on TLR4 (Hsa)
- Mitf (melanocyte inducing transcription factor): marker via orthology, IEA based on MITF (Hsa)
- Ing2 (inhibitor of growth family, member 2): implicated via orthology, IEA based on YNG2 (Sce)
- Tp53 (tumor protein p53): implicated via orthology, IEA based on TP53 (Hsa), tp53 (Dre)
- Cat (catalase): implicated via orthology, IEA based on CAT (Hsa)

Further genes annotated to more specific terms (51):
- Aff4 (ALF transcription elongation factor 4)
- Agt (angiotensinogen)
- Arhgap44 (Rho GTPase activating protein 44)
- Bap1 (BRCA1 associated deubiquitinase 1)
- Ccl12 (C-C motif chemokine ligand 12)
- Ccl2 (C-C motif chemokine ligand 2)
- Cdk4 (cyclin-dependent kinase 4)
- Chaf1b (chromatin assembly factor 1 subunit B)
- Crp (C-reactive protein)
- Ctcf (CCCTC-binding factor)
- Ddr1 (discoidin domain receptor tyrosine kinase 1)
- Dnmt3b (DNA methyltransferase 3 beta)
- Eif1a (eukaryotic translation initiation factor 1A)
- Eif1ax (eukaryotic translation initiation factor 1A, X-linked)
- Eml1 (EMAP like 1)
- Fanca (FA complementation group A)
- Fancd2 (FA complementation group D2)
- Gnaq (G protein subunit alpha q)
- Grm1 (glutamate metabotropic receptor 1)
- Gstm1 (glutathione S-transferase mu 1)
- Gstm2 (glutathione S-transferase mu 2)
- Gstt1 (glutathione S-transferase theta 1)
- H2-m10.6l (histocompatibility 2, M region locus 10.6 like)
- Hif1a (hypoxia inducible factor 1 subunit alpha)
- Igf1 (insulin-like growth factor 1)
- Kdm5b (lysine demethylase 5B)
- Mbd4 (methyl-CpG binding domain 4 DNA glycosylase)
- Mcam
- Mir21 (microRNA 21)
- Mmp1 (matrix metallopeptidase 1)
- Mmp1b (matrix metallopeptidase 1b (interstitial collagenase))
- Mmp2 (matrix metallopeptidase 2)
- Mmp9 (matrix metallopeptidase 9)
- Oca2 (OCA2 melanosomal transmembrane protein)
- Pdcd4 (programmed cell death 4)
- Pot1 (protection of telomeres 1)
- Pot1b (protection of telomeres 1B)
- RT1-A1 (RT1 class Ia, locus A1)
- RT1-A2 (RT1 class Ia, locus A2)
- RT1-CE1 (RT1 class I, locus1)
- RT1-CE11 (RT1 class I, locus CE11)
- RT1-CE14 (RT1 class I, locus CE14)
- RT1-CE16 (RT1 class I, locus CE16)
- RT1-CE2 (RT1 class I, locus CE2)
- RT1-M10-ps4 (RT1 class I, locus M10, pseudogene 4)
- RT1-M2 (RT1 class Ib, locus M2)
- RT1-S3 (RT1 class Ib, locus S3)
- Serpine1 (serpin family E member 1)
- Stat3 (signal transducer and activator of transcription 3)
- Stk11 (serine/threonine kinase 11)
- Xrcc3 (X-ray repair cross complementing 3)

Disease: melanoma
A cell type cancer that has material basis in abnormally proliferating cells derives from melanocytes which are found in skin, the bowel and the eye.
Identifier: DOID:1909
Synonyms: Malignant Melanoma; malignant melanomas; Malignant Melanoma, Somatic; melanomas; naevocarcinoma
Parent terms: is a cell type cancer; is a Nevi and Melanomas
Child terms with annotated genes: melanoma and neural system tumor syndrome (2); uveal melanoma (28); familial melanoma (11); skin melanoma (42)
